Organism: Homo sapiens
Source: ChEA3 tissue library, upper GI
Content: genes co-expressed with the factor in samples of this tissue

Co-expressed genes (300):
CACNA1A, PCDHB1, RIC8B, SYT14, SCIN, ZNF26, ZNF268, SHOX, TTC39C, SDC3, PRRG3, SLC2A4, SLC3A1, PPM1N, FADS3, AC006509.7, ZNHIT1, RP11-93O17.2, MYOG, GPM6A, ARHGEF26, PLD5, DCD, BICC1, GCNT4,
ME2, ZNF397, SLC30A7, MIXL1, LCMT2, SRGAP1, RIT1, TPH1, SCYL3, SLC13A5, SLC60A2P1, PLCE1, PLEKHA3, SPATA17, RP11-617J18.1, WIPF3, PPARA, OSBPL6, PCDHGA10, TMEM106B, ZNF70, NR6A1, USP8, ZBTB20, RP11-290O12.1,
TRABD2A, GBP1P1, MSR1, NTNG1, NPM1P40, ARID3A, TRIM41, L2HGDH, GABBR2, RP11-229P13.2, PCNX2, MIA2, RP11-179A10.2, ZNF280B, GTF2IP13, PRCP, PARD6B, NABP1, RP5-994D16.11, CTD-2062F14.2, RP11-484L7.1, CDIN1, RP11-325O24.5, FAM107A, APOOL,
HEPACAM, RDH11, GRIN2A, SPATA4, OR9Q1, CPEB1, RP11-354K4.1, ADAM17, CHST12, RP11-38O23.4, KLLN, TTC19, AVL9, ZNF414, CARD8, RP11-694O4.1, SULT1A1, USF1, SIX3, ATAD3C, ZNF426, CADPS, LMOD3, YIPF4, GDPGP1,
MMAB, PLA2G4C, SINHCAFP3, HMGN1P14, GIGYF1, FOXP1, WDR43, MTHFD2P1, RP11-628J14.1, FGF8, GSTM3, SLX4IP, COX7B, SENP5, CCNI2, AC008810.1, AL135745.1, RPSAP48, HS3ST1, KLHL34, PTEN, RP11-154D6.2, TTC39B, RNASEH2B, CAMK2B,
UBE2W, AC000367.1, ZNF100, KCNJ3, AC109486.1, PGBD4, NMD3, BMPR1B, IREB2, ZNF83, RPGRIP1, LRTM1, PIAS2, CRB1, EYA1, CTD-2299E8.1, B3GAT2, MIMS1, TIMM50, BTN3A2, MAFF, ESRRB, RBM22P2, KAT7, SCAND2P,
CDH6, ZNF7, SRSF6, HNRNPA1P54, DPPA4, NEUROD2, RP11-113I24.1, RP11-24B13.2, RP5-928E24.4, ZSWIM1, GJD2, FBXL18, ZNF121, SOCS2, SLITRK2, TMTC3, CNNM2, MACC1, HS3ST3B1, RIC3, TNRC6B, SAG, BAP1, PDGFA, FGF12,
CHST5, DPP6, MLLT3, RP11-217O12.1, UBXN6, BCDIN3D, CNKSR2, RP11-334E6.2, GMFB, RILPL1, BTBD7P1, GPR85, UGT2B11, ZNF302, HTATSF1P1, FBXO15, ADH6, IL5RA, ANKRD1, PTGIR, ZBTB8A, SENP7, MTO1, HSPA4, CNTLN,
BTBD9, TULP4, CHMP3, DCUN1D3, SRGAP2B, BROX, MIX23, EEF1A1P31, GTF2H5, NOG, CCDC144BP, REX1BD, EFR3B, ITGAX, SCLY, ATP5F1A, RP3-455H14.1, LYPD4, MAEA, ASB8, FGF23, ZNF557, PDK1, EMX2, PLA2R1,
ZNF688, RP13-93L13.2, NCALD, COL8A1, APOBEC3D, ADAMTSL3, LYRM1, AC008914.1, KIAA1210, SENP2, RP11-480O10.2, TOX4, NKX3-1, LRRC69, MTND1P23, CD47, SLC24A2, ZNF527, UBTFL9, FAM228B, KANK1, RGS12, TTC28, FBXO33, GPR35,
FAM124A, ANK3, SLC25A48, TNFRSF13C, RPS3AP46, CYP46A1, MAB21L3, ZC3H11D, TTC7B, INTU, RP4-569D19.5, CFAP69, LIN52, CA14, C2CD3, ORC6, FCRL5, RP11-749H20.3, FSIP2, SOX11, LMO3, SEZ6, SSH1, SZT2, SPTLC3,
USP28, RPS14P4, SPG7, Z97634.3, OPHN1, NAALADL2, PSMB9, AF111168.1, CLN5, ASB3, MMS22L, UBE2D4, TTPAL, MRPL42, AC073476.1, CPB1, XAF1, MAST4, RP11-358L22.2, TMEM212, TMEM45A, SLITRK4, GNRHR2, MRPS23, CCNDBP1

Transcription factor: TFDP2 (transcription factor Dp-2)
